# abnormal limb bone morphology

Organism: Mus musculus (genes given as human orthologs)
Source: Harmonizome dataset MPO Gene-Phenotype Associations
Set type: phenotype
Association: gene-phenotype associations from phenotyping studies of knockout mice
Measurement: association by various assays depending on phenotype

any structural anomaly of the limb or autopod bones (Mammalian Phenotype Ontology, MP_0002115)

Genes (293):
PCSK5, GUSB, SALL4, KCTD10, FSTL1, PHEX, FGF18, LMX1B, SH3GL2, COL12A1, CREB3L1, CLEC2D, THRB, GNAS, CTSK, TGFB2, PCOLCE, LEPR, TCF7, RCAN2, POSTN, TFAP2A, BPNT2, CYP27B1, PTPN11,
STAT1, AGPAT2, GLI3, CSF1, FRZB, NPPC, OFD1, GREM1, NSUN2, OSTM1, TTC21B, WNT5A, NPR2, THBS3, TPO, SMPD3, TNFSF11, MMP9, MIB2, RSPO2, ZEB1, HOXD13, COL2A1, BAG3, SALL1,
HSPG2, ITGA10, SC5D, COL1A2, CCN2, CPAP, CDKN1C, HAPLN1, GLI2, PHOSPHO1, ATN1, SLC25A21, CYP26B1, TBX5, HOXD9, IRS1, ANKH, RECQL4, DLX6, CYP51A1, ZMPSTE24, HOXC10, GALNT3, JDP2, BGN,
SLC40A1, SFN, HOXA11, IFT88, PIP4K2B, CD44, FGF9, BBS5, ACAN, MMP13, PGR, PAPPA2, FGF10, KLF10, EVC2, LMBR1, SP3, COMP, DMP1, CCN3, SMOC1, ANO6, IGFALS, MXRA7, PRDM4,
FAM20C, DYM, HOXC8, SLC30A5, MC3R, BLZF1, PORCN, GHRHR, CST5, WDR19, CHST11, SPRED2, EN1, ALX4, FREM2, LGI4, INPP5E, ZBTB16, DNASE1L2, PDS5B, COL9A1, AGL, ALKBH1, SLC39A14, FGF23,
INPP4B, PKDCC, HELLS, FGFR1, PTPRE, EGR2, CHSY1, FGF21, NPR3, RHOBTB3, CSGALNACT1, WNT7A, LRP4, ROR2, ASCC3, BMPER, ACVR1, MAPKAPK2, FSHR, MATN3, PRPSAP2, TBX15, PBX1, VDR, HOXD11,
SFRP2, CHST14, PKD1, XIAP, EBF2, CHKB, DLX5, TP53, GPR87, SOCS2, HOXD12, FOXC1, ADGRF5, FGFR3, JAG2, ESR2, RETREG3, VKORC1, LRP5, FBN1, COL10A1, MEX3C, RECK, LIFR, MSTN,
CACNA1S, PTPN2, PTH, CNN1, LTA, LEP, GGT1, SOX8, RUNX2, NLRP3, FIGN, RAB23, NOS3, PSTPIP2, PRRX1, THRA, GLCE, KAT6B, GRHL3, PRKG2, ACP5, TP63, FLNB, IRAK3, TBX4,
VCP, GJA1, TWSG1, TNFAIP1, ATP7A, SOX13, TGFBR3, RDH10, CHUK, NFXL1, PITX1, SLC26A2, COL1A1, FAM151B, IRF6, PTH1R, AMER1, TRAF6, TMEM107, MINDY1, IL10, LNPK, SIK3, RAI1, SMAD3,
EVC, P2RX7, MMP14, ELMOD1, LTBP1, GALC, PTHLH, XYLT1, MIR140, GAS1, PAX1, SOX9, HS6ST1, PRKD3, MYO10, BMP5, TBX3, NBR1, IBSP, SLC13A1, GDF5, YIPF1, SHH, SP8, KCNJ9,
IDUA, GPER1, IFT172, LRRK1, SOST, ESR1, KL, IGF2, HOXA13, MMP16, ZIC2, ACAP3, DUSP3, IHH, TWIST1, MKS1, STARD10, INPP5D, TNFRSF11B, NABP2, FMN1, HOXD10, IL6ST, OCLN, GDF6,
CHPF, FBN2, GSC, GHR, CBFB, SOX11, SCX, DRD2, RYK, BMPR1B, SLC5A1, RPL38, LIMK2, MSX2, TNF, MDGA2, EVX2, PLAGL1

Link: http://www.informatics.jax.org/searches/Phat.cgi?id=MP:0002115
